Organism: Mus musculus
Source: CellMarker 2.0
Tissue: Lung
Condition: normal

Marker genes (4):
- Abca3 (ATP-binding cassette, sub-family A member 3): experiment (PMID 33599610)
- Etv5 (ets variant 5): experiment (PMID 33863742)
- Fgfr2 (fibroblast growth factor receptor 2): experiment (PMID 33863742)
- Lamp3 (lysosomal-associated membrane protein 3): experiment (PMID 31941839)

Cell type: Alveolar epithelial cell Type 2, Lung
Cell Ontology: CL:0002063
Papers: Interleukin-13 disrupts type 2 pneumocyte stem cell activity. JCI insight 2020 (PMID 31941839) | Short-term exposure to intermittent hypoxia leads to changes in gene expression seen in chronic pulmonary disease. eLife 2021 (PMID 33599610) | Identification of a novel subset of alveolar type 2 cells enriched in PD-L1 and expanded following pneumonectomy. The European respiratory journal 2021 (PMID 33863742)
